regulation of mitochondrial membrane potential
Drosophila melanogaster, Gene Ontology annotations

Any process that modulates the establishment or extent of the mitochondrial membrane potential, the electric potential existing across the mitochondrial membrane arising from charges in the membrane itself and from the charges present in the media on either side of the membrane.

Identifier: GO:0051881
Parent terms: is a regulation of membrane potential
Child terms with annotated genes: positive regulation of mitochondrial membrane potential (1); regulation of mitochondrial depolarization (2)
Aspect: biological process
Evidence codes: IDA direct assay; IMP mutant phenotype; ISS sequence or structural similarity

Genes annotated directly (4):
- fh (frataxin): involved in, IDA PMID:20739558
- ATPsynD (ATP synthase, subunit D): involved in, IMP PMID:25220459
- Invadolysin (invadolysin): involved in, IMP PMID:23943867
- DJ-1alpha (DJ-1alpha): involved in, ISS

Further genes annotated to more specific terms (3):
Dref, Hsc70-5, sesB
